protein-arginine deiminase activity
Sus scrofa, Gene Ontology annotations

Catalysis of the reaction: H2O + L-arginyl-[protein] = L-citrullyl-[protein] + NH4+, resulting in citrullination of the target protein. This reaction is calcium-dependent.

Identifier: GO:0004668
Parent terms: is a hydrolase activity, acting on carbon-nitrogen (but not peptide) bonds, in linear amidines
Child terms with annotated genes: histone arginine deiminase activity (2)
Aspect: molecular function
Evidence codes: IBA biological aspect of ancestor; IEA electronic annotation

Genes annotated directly (4):
- PADI1 (peptidyl arginine deiminase 1): enables, IEA; IBA
- PADI2 (peptidyl arginine deiminase 2): enables, IEA
- PADI3 (peptidyl arginine deiminase 3): enables, IEA; IBA
- PADI4 (peptidyl arginine deiminase 4): enables, IEA

Shown not to apply (1):
- PADI6 (peptidyl arginine deiminase 6): enables, IBA
